ciliary neurotrophic factor-mediated signaling pathway (GO:0070120)
Rattus norvegicus, miEAA, GO Annotations indirect mature

microRNAs (1):
- rno-miR-17-5p
